GO term: forebrain dorsal/ventral pattern formation
Species: Rattus norvegicus
Database: Gene Ontology annotations
Description: The formation of specific regional progenitor domains along the dorsal-ventral axis in the developing forebrain.
Identifier: GO:0021798
Synonyms: forebrain dorsal-ventral pattern formation; forebrain dorsoventral pattern formation
Parent terms: is a dorsal/ventral pattern formation; part of forebrain regionalization
Aspect: biological process
Evidence codes: ISO sequence orthology

Genes annotated directly (1):
- Six3 (SIX homeobox 3): involved in, ISO

Genes annotated directly: acts upstream of or within, ISO (6):
- Fgf8 (fibroblast growth factor 8)
- Gli3 (GLI family zinc finger 3)
- Gsx2 (GS homeobox 2)
- Nkx2-1 (NK2 homeobox 1)
- Pax6 (paired box 6)
- Ttc21b (tetratricopeptide repeat domain 21B)
